Set: Autosomal Recessive Polycystic Kidney Disease
Species: Homo sapiens
Database: Enrichr library DisGeNET
Set type: genes associated with a disease
Resource: https://www.disgenet.org

Genes (37):
- PRKD1 (protein kinase D1)
- NEK8 (NIMA related kinase 8)
- TSC1 (TSC complex subunit 1)
- PIK3CA (phosphatidylinositol-4,5-bisphosphate 3-kinase catalytic subunit alpha)
- PXN (paxillin)
- MCM3 (minichromosome maintenance complex component 3)
- SRC (SRC proto-oncogene, non-receptor tyrosine kinase)
- ACE (angiotensin I converting enzyme)
- IFT88 (intraflagellar transport 88)
- PKHD1 (PKHD1 ciliary IPT domain containing fibrocystin/polyductin)
- NEK1 (NIMA related kinase 1)
- HNF1B (HNF1 homeobox B)
- PKD2 (polycystin 2, transient receptor potential cation channel)
- CDC25A (cell division cycle 25A)
- ARL3 (ARF like GTPase 3)
- UMOD (uromodulin)
- CRYGEP (crystallin gamma E, pseudogene)
- AKT1 (AKT serine/threonine kinase 1)
- CEP164 (centrosomal protein 164)
- PKD1 (polycystin 1, transient receptor potential channel interacting)
- TSC2 (TSC complex subunit 2)
- MTOR (mechanistic target of rapamycin kinase)
- BICC1 (BicC family RNA binding protein 1)
- SCLT1 (sodium channel and clathrin linker 1)
- NPHP3 (nephrocystin 3)
- EGFR (epidermal growth factor receptor)
- CYS1 (cystin 1)
- CYP4A22 (cytochrome P450 family 4 subfamily A member 22)
- AQP1 (aquaporin 1 (Colton blood group))
- ELN (elastin)
- DZIP1L (DAZ interacting zinc finger protein 1 like)
- SLC4A2 (solute carrier family 4 member 2)
- AFP (alpha fetoprotein)
- PCNA (proliferating cell nuclear antigen)
- CFTR (CF transmembrane conductance regulator)
- CASR (calcium sensing receptor)
- APOE (apolipoprotein E)
